Set: sam
Organism: Homo sapiens
Source: Harmonizome dataset GeneRIF Biological Term Annotations
Set type: biological term
Association: gene-biological term associations from literature-supported statements describing functions of genes
Measurement: association by literature curation

Genes (34):
- AGTR2 (angiotensin II receptor type 2)
- AHCY (adenosylhomocysteinase)
- ANKS1A (ankyrin repeat and sterile alpha motif domain containing 1A)
- AS3MT (arsenite methyltransferase)
- BICC1 (BicC family RNA binding protein 1)
- CASKIN1 (CASK interacting protein 1)
- CBS (cystathionine beta-synthase)
- CDK5RAP1 (CDK5RAP1 mitochondrial tRNA methylthiotransferase)
- CNKSR1 (connector enhancer of kinase suppressor of Ras 1)
- CNKSR2 (connector enhancer of kinase suppressor of Ras 2)
- COMT (catechol-O-methyltransferase)
- CRX (cone-rod homeobox)
- DNMT3A (DNA methyltransferase 3 alpha)
- DNMT3B (DNA methyltransferase 3 beta)
- EPHA2 (EPH receptor A2)
- ETS1 (ETS proto-oncogene 1, transcription factor)
- ETS2 (ETS proto-oncogene 2, transcription factor)
- ETV6 (ETS variant transcription factor 6)
- GNMT (glycine N-methyltransferase)
- HMOX1 (heme oxygenase 1)
- INPPL1 (inositol polyphosphate phosphatase like 1)
- LCP2 (lymphocyte cytosolic protein 2)
- MBD2 (methyl-CpG binding domain protein 2)
- PHC3 (polyhomeotic homolog 3)
- PTEN (phosphatase and tensin homolog)
- RSAD2 (radical S-adenosyl methionine domain containing 2)
- SAMD7 (sterile alpha motif domain containing 7)
- SEC23IP (SEC23 interacting protein)
- SLC25A26 (solute carrier family 25 member 26)
- SPDEF (SAM pointed domain containing ETS transcription factor)
- STIM1 (stromal interaction molecule 1)
- TELO2 (telomere maintenance 2)
- TP63 (tumor protein p63)
- TP73 (tumor protein p73)
